# Golgi cis cisterna

Organism: Bos taurus
Source: Gene Ontology annotations
Aspect: cellular component
Evidence codes: IBA biological aspect of ancestor; IEA electronic annotation; ISS sequence or structural similarity

The Golgi cisterna closest to the endoplasmic reticulum; the first processing compartment through which proteins pass after export from the ER.

Genes annotated directly (5):
- GOLT1A (golgi transport 1A): located in, IEA
- NECAB3 (N-terminal EF-hand calcium binding protein 3): located in, IEA | is active in, IBA
- SMPD3 (sphingomyelin phosphodiesterase 3): located in, IEA
- LLGL1 (LLGL scribble cell polarity complex component 1): located in, ISS
- GOLGA2 (golgin A2): is active in, IBA

Further genes annotated to more specific terms (4):
- SLC30A5 (solute carrier family 30 member 5)
- SLC30A7 (solute carrier family 30 member 7)
- NSG2 (neuronal vesicle trafficking associated 2)
- ATL1 (atlastin GTPase 1)

Identifier: GO:0000137
Synonyms: Golgi apparatus cis cisterna
Parent terms: is a Golgi cisterna
Child terms with annotated genes: Golgi cis cisterna membrane (4)
